Gene list: GOMF_ADRENERGIC_RECEPTOR_BINDING
Species: Homo sapiens
Database: MSigDB 2026.2.Hs, GO molecular function
Description: adrenergic receptor binding
Exact source: GO:0031690

Members (16):
ADRA2A, ADRA2C, ADRB1, AKAP5, APLP1, ARRDC3, C1QBP, DLG4, GRIA1, GRK2, MAGI2, NEDD4, NHERF1, PDE4D, RAPGEF2, UCHL1
